carbohydrate derivative transport
Pseudomonas aeruginosa PAO1, Gene Ontology annotations

The directed movement of a carbohydrate derivative into, out of or within a cell, or between cells, by means of some agent such as a transporter or pore.

Identifier: GO:1901264
Parent terms: is a transport
Child terms with annotated genes: hexose phosphate transport (1); N-acetylglucosamine transport (4); glycerol-3-phosphate transmembrane transport (1); peptidoglycan transport (3); nucleoside transport (1); purine ribonucleotide transport (1); lipopolysaccharide transport (12); glycolipid transport (3)
Aspect: biological process
Evidence codes: IBA biological aspect of ancestor

Genes annotated directly (2):
- arnF (4-amino-4-deoxy-L-arabinose-phosphoundecaprenol flippase subunit ArnF): involved in, IBA
- arnE (4-amino-4-deoxy-L-arabinose-phosphoundecaprenol flippase subunit ArnE): involved in, IBA

Further genes annotated to more specific terms (22):
- PA3827 (hypothetical protein)
- PA1958 (transporter)
- wzm (LPS efflux transporter membrane protein)
- PA4562 (hypothetical protein)
- wzx (O-antigen translocase)
- ptsP (phosphoenolpyruvate-protein phosphotransferase PtsP)
- ftsW (cell division protein FtsW)
- wzt (ABC transporter)
- ostA (organic solvent tolerance protein OstA)
- PA3988 (hypothetical protein)
- glpT (sn-glycerol-3-phosphate transporter)
- PA2678 (ABC transporter permease)
- fruI (PTS system fructose-specific transporter subunit FruI)
- PA3828 (hypothetical protein)
- wapR (alpha-1,3-rhamnosyltransferase WapR)
- migA (alpha-1,6-rhamnosyltransferase MigA)
- msbA (transporter MsbA)
- PA4460 (hypothetical protein)
- PA3760 (N-acetyl-D-glucosamine phosphotransferase system transporter)
- PA3761 (N-acetyl-D-glucosamine phosphotransferase system transporter)
- PA4459 (hypothetical protein)
- rodA (rod shape-determining protein)
